PMC10247733-41408 2023 863 MOESM4 ESM.pdf-592-SRPK3 SRPK3
Homo sapiens, Enrichr library Rummagene kinases

Study: PMC10247733
Set type: gene sets mined from supplementary tables of open-access papers
Resource: https://rummagene.com/

Genes (458):
CDC50B, HSD11B1, ATP5MJ, KRTAP5-5, TRIM77, PPAN-P2RY11, IL18RAP, PPP5C, NPY4R, SUMO1, NLRP5, TTLL2, MAPK8IP2, LFNG, INHBC, FRAS1, AMIGO2, HCST, LIMA1, FAIM, SFRP1, TAX1BP1, SIGLEC24P, SLC43A2, AMMECR1L,
GPX2, RBM46, TBX18, SLC5A4, MLLT6, SLC28A2, CLTRN, SYNPO2L, DUSP2, TECTA, KRT75, SIAH2, UCP1, PERP, AXL, SNX6, DNAH2, TIMM23, WDR59, FAM78A, NUDT3, HOXA13, TMEM91, MYO18A, CHURC1,
SRSF9, VPS39, JUP, ARPIN, SLC48A1, SH3BGRL3, HEATR5B, MTARC2, SPRR2A, BRME1, FAM227A, FAM111A, IL12RB2, CSE1L, COPS7A, ANKUB1, TRIM49D2, E2F3, TRIM64, SPATA31A7, RELN, VPS72, PCDHGC3, NLGN2, SSX4B,
THEM5, MSS51, MAB21L1, CCSER1, PIPOX, KRTAP5-7, ZFAND3, MT1X, PROSER2, MLC1, CD48, OAZ2, TDP1, OR56B4, TYMS, CHN1, DNAAF5, CAB39L, TBC1D9, MRGPRX2, TMEM222, NPY4R2, SEC11A, PPP1R3B, ADRA2A,
IGSF8, DAZAP1, STT3B, KRTAP5-10, TMEM243, FIGNL1, CYTH1, ZNF354C, SPATA31A1, CDKN1B, LDHD, PRR16, ALDH5A1, CACNA2D2, SSX2IP, KHDRBS1, SPATA31A3, POU4F3, TIMM22, FREM2, HACD1, SLC35E4, BEND5, MAPKBP1, CELSR2,
PNPLA6, BANK1, RAP1GAP, SCN5A, ORAI2, PIERCE2, TEX44, GSR, TOB2, WDR62, SLC10A5, INSIG2, HACL2, SPP2, CYP4A11, CCDC71L, SSX3, MRGPRX3, NXNL2, AKR1B15, OLIG1, LOXL2, FGFR2, LIPE, NFKBID,
TUBB2A, SNTG1, PMP2, PPP2R3A, PSMD9, CSPG5, SLC2A3, ZNF444, SERINC2, PDE9A, ZC3H6, KRTAP5-2, DGKZ, CCDC169-SOHLH2, BTG3, PLPP4, STK38L, LRP3, MAPKAP1, SPRR2G, FNTB, SPATA31C1, MANEAL, ZNRF3, TRIM49B,
P4HTM, MAMLD1, CD96, SSX8P, SSX2, NAT8, ICA1L, HPS5, MTF1, SLC2A14, WSCD1, ZC3H12A, SSX5, TRIM43, POFUT2, BICDL1, EYA1, TRIM64C, B3GNT5, PGA3, TRIM51, KAZALD1, NDST1, GNAZ, TTC9C,
MRPS17, IRF5, DPYSL2, KCNK2, ST6GALNAC3, DNAJC25, TFEC, SLC2A10, RIPK4, LORICRIN, SMIM29, PADI2, USP44, SEPTIN6, LDLR, SLC44A3, GAPDHS, PRSS3P2, ZC2HC1C, SPATA31E1, DNAJC25-GNG10, CGN, MTM1, ERICH3, CHURC1-FNTB,
NR4A2, UGGT1, CES5A, RANBP2, RASL12, CHST9, SSBP4, RPH3A, ITSN1, SLC13A3, CPT1B, TMPRSS5, SPRR2B, TNPO2, STXBP2, PRSS3, FBP1, HTR5A, PRSS2, MEPE, PGK2, AARD, ACAA1, LALBA, OR52N4,
KRTAP29-1, CAPRIN1, SPATA31A6, TRIM49, KLRB1, ACSS2, SSX9P, TRPC6, TMEM141, ATP1B2, COG6, MRPL22, ARMCX6, FSD1L, SSX1, SLC16A5, CALY, SH3BP4, GNE, MAN2B2, SSX7, ABCA3, UBXN11, CMKLR2, GHITM,
INPP5D, SOHLH2, PGA5, SYCN, OR10G2, SHISAL2A, TAS2R4, EPHA2, ATP8A2, PPP1R14A, TGFB1, AGO1, ZMIZ2, GPR157, MMP16, ZMYM3, FSTL3, PGA4, CUBN, DLX5, DYTN, MAPT, SSX4, APBB1IP, DCPH1,
STON1-GTF2A1L, KIF21A, IAH1, OR10J1, CASKIN1, GRM2, BMPR2, LAMTOR1, TRIM49D1, RND2, PLA2G4D, LRIG2, REL, RAMP3, ADK, NAT8B, SLC17A1, CDH1, CPT2, TLL2, SLC50A1, NCKAP5L, LARP1B, ZMAT5, SIGLECL1,
DCBLD1, WDPCP, MYH2, DYNLT5, KCNJ12, TIMM23B, KCTD19, KCNMB3, GMCL1, SLC9A9, SPATA45, PPAN, CCR4, PMEL, SELENOS, POLR1B, SPATA31A5, PLK5, FOXN1, SPRR2F, CYP4A22, STARD13, WWC2, FERMT2, PTPRD,
SLC9C1, PLD1, FAM167A, ZNF790, ITGA6, PMFBP1, SELENOO, LY6K, SLC6A3, PADI1, SLC35D1, SFTA2, TMEM178B, UCHL5, CLDND2, INCENP, SSX2B, KCNJ18, ACAD9, SEC14L2, UBR1, GMCL2, TRIM43B, MACIR, PRL,
NDUFA10, OR51B6, FSCB, OR2A2, PEAR1, NR2F6, PLXNA3, TRIM64B, POFUT3, ITPRIP, SPATA31C2, OR8G1, OR10S1, SIGLEC1, MYOD1, TIMM10B, CHRNE, COL12A1, KIAA1143, TRIM51G, VEPH1, HSPA12B, PSMA8, LMNB2, VGLL4,
RAPGEF4, TRIM49C, NR3C1, SPATA4, IL27, RGS2, STK39, ARF5, DNAH17, LBP, IL31, ZCWPW2, ZNF45, CLEC4A, EFEMP1, SEC61G, MT2A, GUCD1, PCGF1, NCKAP1, SSX6P, SMO, GLP2R, SMR3B, STON1,
RSPO1, METTL1, SAPCD2, C1QTNF4, PRSS1, ZKSCAN5, KRT19, RNF213, ATG16L2, LRRC31, PSMF1, FHL3, KCNMB1, TEX261, ADAM19, TRIM46, BTBD16, ZNF382, USF1, TRIM11, NLRC5, AQP6, SPRR2D, C1QL4, USP2,
SERGEF, KCNK12, TMOD3, AKR1B10, CA11, CACNA1S, OR51A7, SPRR2E
